Organism: Homo sapiens
Source: Probes & Drugs

Targets (6):
- AKT3 (AKT serine/threonine kinase 3): biochemical pActivity 8.05
- RPS6KA5 (ribosomal protein S6 kinase A5): biochemical pActivity 5.1
- RPS6KA1 (ribosomal protein S6 kinase A1): biochemical pActivity 5.8
- AKT1 (AKT serine/threonine kinase 1): biochemical pActivity 8.61; cellular pActivity 6.4
- AKT2 (AKT serine/threonine kinase 2): biochemical pActivity 7.89
- ROCK1 (Rho associated coiled-coil containing protein kinase 1): biochemical pActivity 6.05; cellular pActivity 5.8

Compound: GSK690693
